Organism: Homo sapiens
Source: Alliance of Genome Resources disease annotations
Evidence codes: IAGP association of genotype and phenotype

Associated genes (1):
- HRAS (HRas proto-oncogene, GTPase): implicated, IAGP PMID:24890286

Further genes annotated to more specific terms (1):
- CTNNB1 (catenin beta 1)

Disease: hair follicle neoplasm
An uncontrolled autonomous cell-proliferation originating in a hair follicle. (HPO)
Identifier: DOID:5375
Synonyms: hair matrix neoplasm; hair matrix tumour
Parent terms: is a skin benign neoplasm
Child terms with annotated genes: pilomatrixoma (1)
